# HP_ABNORMAL_CORONARY_ARTERY_COURSE

Organism: Homo sapiens
Source: MSigDB 2026.2.Hs, Human Phenotype Ontology

Abnormal coronary artery course. An abnormal path of a coronary artery. [HPO_CONTRIBUTOR:DDD_dbrown]

Members (5):
- PPFIBP1 (PPFIB scaffold protein 1)
- EHMT1 (euchromatic histone lysine methyltransferase 1)
- SGSM3 (small G protein signaling modulator 3)
- TKT (transketolase)
- ANAPC7 (anaphase promoting complex subunit 7)

Exact source: HP:0011686
